Organism: Candida tropicalis MYA-3404
Source: Gene Ontology annotations
Aspect: molecular function
Evidence codes: IEA electronic annotation

Genes annotated directly (2):
- CTRG_02249: enables, IEA
- POS5: enables, IEA

GO term: NAD+ kinase activity
Catalysis of the reaction: ATP + NAD+ = ADP + H+ + NADP+.
Identifier: GO:0003951
Synonyms: NAD kinase activity
Parent terms: is a kinase activity; is a phosphotransferase activity, alcohol group as acceptor
